microRNA set: positive regulation of release of sequestered calcium ion into cytosol
Species: Mus musculus
Database: miEAA, miRPathDB GO Biological process mature

microRNAs (1):
mmu-miR-16-5p
